Organism: Homo sapiens
Source: Harmonizome dataset Roadmap Epigenomics Histone Modification Site Profiles (part 3 of 3)
Set type: histone modification site profile
Association: gene-histone modification site profile associations by modification of histone near gene in cell or tissue
Measurement: histone DNA-binding by ChIP-seq

Genes, continued:
RAB19, RAB1A, RAB1B, RAB22A, RAB23, RAB27A, RAB27B, RAB28, RAB2B, RAB30, RAB31, RAB33A, RAB34, RAB3A, RAB3B, RAB3C, RAB3IL1, RAB40B, RAB42, RAB5A, RAB5C, RAB6A, RAB6B, RAB8A, RAB8B,
RAB9B, RABGAP1L, RABGGTA, RABL2A, RABL2B, RAC2, RAD1, RAD17, RAD18, RAD21L1, RAD23B, RAD50, RAD51, RAD51AP2, RAD51C, RAD51D, RAD52, RAD9A, RADX, RAE1, RAET1G, RAI14, RAI2, RALA, RALBP1,
RALGAPA1, RALGAPA2, RALGAPB, RAMAC, RAMP3, RANBP10, RANBP3, RANBP6, RAP1A, RAP1B, RAP1GDS1, RAP2A, RAP2B, RAPGEF4, RAPGEF5, RAPGEF6, RAPGEFL1, RARB, RARG, RARRES1, RARS2, RASA1, RASA2, RASAL1, RASD1,
RASD2, RASEF, RASGEF1A, RASGEF1B, RASGRF2, RASGRP1, RASIP1, RASL10B, RASSF10, RASSF6, RASSF8, RASSF9, RAVER2, RB1, RB1CC1, RBAK, RBAK-RBAKDN, RBBP4, RBBP5, RBBP7, RBFA, RBFOX2, RBIS, RBKS, RBL2,
RBM11, RBM12B-AS1, RBM17, RBM24, RBM25, RBM26, RBM34, RBM42, RBM43, RBM45, RBM48, RBM4B, RBM7, RBM8A, RBMS3, RBMX2, RBP1, RBP4, RBP7, RCAN1, RCAN3, RCAN3AS, RCBTB1, RCE1, RCOR1,
RCOR3, RCSD1, RDH14, RDM1, REC8, RECK, RECQL, RECQL5, REEP1, REEP2, REEP4, REEP5, REEP6, REL, RELB, RELCH, RELL1, RELN, REM1, REPS2, RER1, RERG, RESF1, RET, RETREG1,
RETREG3, RETSAT, REV1, REV3L, REXO4, RFC1, RFC2, RFESD, RFPL2, RFT1, RFTN2, RFX1, RFX5, RFX6, RFX8, RFXANK, RFXAP, RGCC, RGS10, RGS11, RGS2, RGS22, RGS5, RGS7, RGS7BP,
RGS9BP, RHBDD1, RHEB, RHOBTB1, RHOBTB3, RHOG, RHOH, RHOJ, RIBC2, RIC1, RIC3, RICTOR, RIDA, RILPL2, RIMKLA, RIMOC1, RIMS4, RIOK1, RIOK2, RIOX2, RIPK2, RIPPLY3, RIT1, RLN1, RMND5A,
RMRP, RNASE4, RNASEH1, RNASEL, RNASET2, RNF103-CHMP3, RNF11, RNF113A, RNF114, RNF115, RNF135, RNF138P1, RNF139, RNF141, RNF145, RNF157, RNF166, RNF180, RNF19A, RNF20, RNF215, RNF217-AS1, RNF25, RNF34, RNF4,
RNF40, RNF43, RNFT2, RNGTT, RNH1, RNLS, RNMT, RNPEP, RNPS1, RNU12, RNU4ATAC, RNU6ATAC, RO60, ROBO1, ROBO2, ROBO3, ROCK1, ROCK2, ROGDI, ROMO1, ROPN1L, RORB, RP9, RPA1, RPAIN,
RPAP1, RPAP2, RPE, RPF1, RPF2, RPL22L1, RPL23AP7, RPL23AP82, RPL24, RPL26, RPL26L1, RPL27, RPL30, RPL32P3, RPL36AL, RPL37, RPL39L, RPL7L1, RPN2, RPP25, RPP25L, RPP30, RPPH1, RPRD1A, RPRD2,
RPS12, RPS13, RPS19BP1, RPS21, RPS23, RPS26, RPS27L, RPS5, RPS6KA2, RPS6KA3, RPS6KA5, RPS6KA6, RPS6KB1, RPS6KC1, RPTOR, RPUSD1, RPUSD2, RRAGA, RRAGB, RRAGC, RRBP1, RREB1, RRM1, RRN3, RRN3P3,
RRP1, RRP12, RRP15, RRP7A, RRP7BP, RRP9, RSBN1L, RSL1D1, RSPH1, RSPH4A, RSPO1, RSPRY1, RSRP1, RTCA, RTCB, RTF1, RTF2, RTL10, RTL4, RTL8A, RTN1, RTN4IP1, RTN4R, RTN4RL2, RTRAF,
RTTN, RUBCNL, RUFY1, RUNDC1, RUNDC3B, RUSC2, RUVBL1, RWDD2A, RWDD3, RWDD4, RXRG, RXYLT1, RYR3, S1PR3, SAA3P, SAAL1, SACK1H, SACS, SALL1, SALL3, SAMD10, SAMD12, SAMD12-AS1, SAMD4A, SAMD5,
SAMD8, SAMTOR, SANBR, SAP18, SAP30, SAP30BP, SAP30L, SAR1A, SAR1B, SARAF, SARM1, SARS1, SART1, SART3, SASS6, SAT1, SAV1, SAYSD1, SBDSP1, SBK2, SBK3, SBSN, SBSPON, SCAF1, SCAF11,
SCAF4, SCAF8, SCAMP1, SCAMP2, SCAMP4, SCARA3, SCARB1, SCARB2, SCARNA16, SCFD1, SCFD2, SCG3, SCGN, SCIN, SCLT1, SCMH1, SCML1, SCML2, SCN9A, SCNM1, SCNN1B, SCNN1G, SCO1, SCP2, SCPEP1,
SCRN3, SCYL1, SCYL2, SCYL3, SDC3, SDCBP, SDF4, SDHAF4, SDHAP1, SDHAP2, SDHAP3, SDHD, SDK1, SDR16C5, SEC11C, SEC14L5, SEC22A, SEC22B, SEC22C, SEC23B, SEC24A, SEC24C, SEC24D, SEC31B, SEC61A2,
SEC61B, SEC61G, SEC62, SECISBP2L, SEH1L, SEL1L, SELENOF, SELENOI, SELENOK, SELENOO, SELENOS, SELENOT, SELENOW, SELL, SEM1, SEMA3C, SEMA5A, SENP1, SENP2, SENP7, SEPSECS, SEPTIN10, SEPTIN11, SEPTIN2, SEPTIN6,
SEPTIN7P2, SEPTIN7P9, SEPTIN8, SERAC1, SERF2, SERGEF, SERHL2, SERINC1, SERP2, SERPINB1, SERPINB8, SERPINE2, SERPINI1, SERTAD1, SERTAD3, SERTM2, SESTD1, SETBP1, SETD1B, SETD4, SETDB1, SETDB2, SEZ6L, SF3A1, SF3A2,
SF3B1, SF3B3, SF3B5, SFI1, SFMBT1, SFR1, SFRP5, SFSWAP, SFT2D1, SFT2D2, SFT2D3, SFTA3, SFXN1, SFXN4, SGCB, SGCE, SGMS1, SGO1, SGPP1, SGPP2, SGSH, SGTA, SH2B1, SH2B3, SH2D3A,
SH2D4A, SH3GL2, SH3GL3, SH3GLB1, SH3KBP1, SH3RF3, SHANK3, SHBG, SHC2, SHC3, SHC4, SHCBP1, SHE, SHF, SHFL, SHISA4, SHISA5, SHISA6, SHISA7, SHISA8, SHISA9, SHOC2, SHPRH, SHQ1, SHROOM1,
SHROOM4, SHTN1, SIAH1, SIAH2, SIK2, SIKE1, SIL1, SIN3B, SIPA1, SIPA1L3, SIRPA, SIRT3, SIRT5, SIVA1, SIX2, SIX3, SIX6, SKA1, SKA2, SKA3, SKAP1, SKAP2, SKIC3, SLAIN1, SLAMF8,
SLBP, SLC10A3, SLC10A7, SLC12A2, SLC12A8, SLC13A4, SLC13A5, SLC15A2, SLC15A3, SLC16A10, SLC16A12, SLC16A13, SLC16A9, SLC17A6, SLC17A9, SLC18A2, SLC18B1, SLC19A1, SLC19A2, SLC19A3, SLC1A1, SLC20A1, SLC22A23, SLC22A3, SLC22A5,
SLC24A3, SLC25A10, SLC25A12, SLC25A14, SLC25A15, SLC25A16, SLC25A19, SLC25A20, SLC25A21, SLC25A22, SLC25A25, SLC25A27, SLC25A28, SLC25A32, SLC25A37, SLC25A39, SLC25A40, SLC25A42, SLC25A43, SLC25A46, SLC25A5-AS1, SLC25A51, SLC25A53, SLC26A2, SLC26A5,
SLC26A6, SLC27A1, SLC27A2, SLC27A4, SLC27A6, SLC29A3, SLC29A4, SLC2A10, SLC2A13, SLC2A4, SLC2A4RG, SLC2A8, SLC30A1, SLC30A10, SLC30A2, SLC30A3, SLC30A4, SLC30A6, SLC31A1, SLC31A2, SLC35A1, SLC35A3, SLC35A5, SLC35B3, SLC35B4,
SLC35D1, SLC35D2, SLC35D3, SLC35D4, SLC35E1, SLC35E4, SLC35F1, SLC35F3, SLC35F4, SLC35F5, SLC35F6, SLC35G2, SLC36A4, SLC38A12, SLC38A4, SLC38A6, SLC38A9, SLC39A11, SLC39A2, SLC39A3, SLC39A6, SLC40A1, SLC41A1, SLC43A3, SLC44A1,
SLC46A2, SLC46A3, SLC47A1, SLC48A1, SLC49A3, SLC4A10, SLC4A3, SLC4A4, SLC4A8, SLC52A2, SLC5A3, SLC5A7, SLC5A9, SLC60A1, SLC66A1LP, SLC66A2, SLC66A3, SLC6A11, SLC6A2, SLC6A20, SLC6A3, SLC6A5, SLC6A6, SLC6A7, SLC6A9,
SLC71A3P, SLC7A10, SLC7A11, SLC7A5, SLC7A6, SLC7A6OS, SLC9A2, SLC9A3, SLC9A3-OT1, SLC9A6, SLC9A7, SLC9A7P1, SLC9B1, SLC9C1, SLF1, SLFN11, SLFN13, SLFN5, SLIRP, SLIRP-OT1, SLIT2, SLIT3, SLK, SLMAP, SMAD2,
SMAD5, SMAD6, SMAD9, SMAGP, SMAP2, SMARCA1, SMARCA4, SMARCAL1, SMARCD1, SMARCD3, SMARCE1, SMC1A, SMC1B, SMC5, SMC6, SMCHD1, SMG1, SMG5, SMG7, SMG7-AS1, SMG9, SMIM10L2B, SMIM14, SMIM19, SMIM20,
SMIM26, SMIM43, SMIM7, SMIM8, SMNDC1, SMO, SMOC1, SMPD4, SMPDL3A, SMTNL2, SMU1, SMYD2, SMYD3, SMYD4, SNAI2, SNAI3, SNAPC1, SNAPC3, SNAPC5, SNCAIP, SNED1, SNHG10, SNHG28, SNHG6, SNHG7,
SNORA10, SNORA13, SNORA17A, SNORA17B, SNORA21, SNORA24, SNORA44, SNORA57, SNORA6, SNORA65, SNORA71E, SNORA81, SNORA9, SNORD110, SNORD139, SNORD1C, SNORD38A, SNORD45C, SNORD4A, SNORD50B, SNORD54, SNORD58B, SNORD65, SNORD74, SNORD75,
SNORD76, SNORD77, SNPH, SNRK, SNRNP200, SNRNP25, SNRNP27, SNRNP40, SNRPA1, SNRPC, SNRPD3, SNRPE, SNRPF, SNRPN, SNTA1, SNTB1, SNTG1, SNTG2, SNW1, SNX10, SNX13, SNX14, SNX15, SNX16, SNX19,
SNX24, SNX29, SNX3, SNX31, SNX32, SNX33, SNX4, SNX6, SNX8, SOCS5, SOCS7, SOD1, SOD2, SON, SORCS1, SORCS3, SORD, SORT1, SOS2, SOST, SOSTDC1, SOWAHC, SOWAHD, SOX2, SOX21,
SOX3, SOX5, SOX9, SP1, SP2, SPAG16, SPAG17, SPAG5, SPAG5-AS1, SPAG9, SPATA18, SPATA20, SPATA24, SPATA32, SPATA4, SPATA6L, SPATA7, SPATS2, SPC25, SPCS1, SPDYA, SPECC1, SPECC1L, SPEF1, SPEF2,
SPEN-AS1, SPG11, SPG21, SPIB, SPICE1, SPIDR, SPIN2A, SPIN2B, SPINDOC, SPINK2, SPIRE1, SPIRE2, SPMIP3, SPMIP4, SPMIP5, SPNS1, SPNS2, SPOCK1, SPOP, SPOPL, SPOUT1, SPPL2A, SPPL2B, SPRING1, SPRY3,
SPRYD3, SPRYD4, SPRYD7, SPSB2, SPSB3, SPTAN1, SPTBN1, SPTLC1, SPTSSA, SPTSSB, SPTY2D1, SQOR, SRBD1, SRCAP, SRD5A1, SRD5A2, SREK1, SRF, SRFBP1, SRGAP1, SRGAP3, SRP14, SRP19, SRP54, SRPK1,
SRPRA, SRRM1, SRSF11, SRSF12, SRSF9, SS18, SS18L1, SSB, SSBP2, SSBP3, SSH2, SSH3, SSNA1, SSR2, SST, SSTR2, SSTR4, SSTR5, SSU72, SSX2IP, ST13, ST14, ST20-MTHFS, ST3GAL1, ST3GAL2,
ST3GAL6, ST6GAL2, ST6GALNAC2, ST6GALNAC4, ST7-AS1, ST7-OT4, ST7L, ST8SIA1, ST8SIA6, STAG3L2, STAG3L4, STAM2, STAMBP, STARD10, STARD5, STARD7, STAT2, STAT3, STAT6, STAU2, STEAP1, STEAP1B, STEAP2, STEAP4, STIL,
STIP1, STK11IP, STK32A, STK32B, STK33, STK36, STK38, STOM, STOML2, STON1, STON1-GTF2A1L, STOX1, STPG1, STPG2, STRADA, STRIP2, STRN, STRN3, STRN4, STT3A, STUB1, STUM, STX12, STX17, STX18,
STX1A, STX1B, STX4, STX6, STX8, STXBP3, STXBP5, STXBP5L, STXBP6, STYXL1, SUB1, SUCLG1, SUCO, SUFU, SUGCT, SUGP2, SUGT1, SUGT1P1, SUGT1P3, SULT1C2, SULT1C4, SUMF2, SUMO3, SUN2, SUOX,
SUPT16H, SUPT20H, SUPT4H1, SUPT7L, SUPV3L1, SURF4, SUSD3, SUSD4, SUSD6, SUV39H2, SV2C, SVBP, SVEP1, SVIP, SVOP, SWAP70, SWI5, SYBU, SYCE3, SYK, SYN1, SYNCRIP, SYNE4, SYNGR4, SYNJ1,
SYNJ2, SYNPO2, SYT14, SYT2, SYT4, SYT9, SYTL2, SYVN1, TAB3, TACR1, TACR3, TACSTD2, TADA1, TADA3, TAF12, TAF13, TAF15, TAF1A, TAF1B, TAF2, TAF4B, TAF5, TAF5L, TAF6L, TAF9B,
TAFAZZIN, TAGLN, TAMALIN, TANGO6, TARBP1, TARDBP, TARS1, TARS2, TASOR, TASP1, TATDN1, TATDN2, TATDN3, TAX1BP3, TBC1D1, TBC1D10A, TBC1D14, TBC1D15, TBC1D16, TBC1D2, TBC1D20, TBC1D22A, TBC1D22B, TBC1D23, TBC1D24,
TBC1D25, TBC1D32, TBC1D4, TBC1D7, TBC1D8, TBC1D9, TBC1D9B, TBCB, TBCC, TBCCD1, TBCEL, TBCK, TBL3, TBPL2, TBX2, TBX20, TBX21, TBXA2R, TBXT, TCAIM, TCEAL4, TCEANC, TCEANC2, TCERG1L, TCF12,
TCF24, TCF25, TCF3, TCF7, TCHP, TCIRG1, TCN2, TCP1, TCTN1, TCTN2, TDG, TDP1, TDRD10, TDRKH, TEAD2, TEC, TECPR1, TECR, TEFM, TEKT1, TEKT3, TEKTL1, TELO2, TENT2, TEP1,
TERF2IP, TERT, TESC, TESK1, TET2, TEX10, TEX2, TEX22, TEX26, TEX264, TEX55, TFAM, TFAP4, TFB1M, TFCP2L1, TFIP11, TFPI2, TFPT, TGFA, TGFB3, TGFBR1, TGM2, TGM3, TGOLN2, THADA,
THAP10, THAP12, THAP2, THAP5, THAP7, THAP9, THBS2, THBS3, THBS4, THEM6, THG1L, THNSL1, THNSL2, THOC1, THOC5, THRAP3, THRB, THSD1P1, THUMPD2, THUMPD3, TICAM1, TICAM2, TIFA, TIGD1, TIGD3,
TIGD4, TIGD7, TIMELESS, TIMM10, TIMM13, TIMM17A, TIMM17B, TIMM21, TIMM22, TIMM23, TIMM8B, TIMMDC1, TIMP2, TIPARP-AS1, TIPIN, TIPRL, TIRAP, TJP2, TKFC, TLCD2, TLCD3B, TLCD4-RWDD3, TLE4, TLE6, TLK2,
TLL1, TLR2, TLR5, TM2D3, TM6SF1, TM9SF1, TM9SF4, TMA16, TMA7, TMBIM1, TMC5, TMC7, TMCC1, TMCC3, TMCO1, TMED1, TMED2, TMED4, TMED8, TMEFF2, TMEM101, TMEM108, TMEM11, TMEM117, TMEM120A,
TMEM121B, TMEM123, TMEM126A, TMEM127, TMEM128, TMEM131, TMEM132A, TMEM132C, TMEM132D, TMEM138, TMEM139, TMEM143, TMEM144, TMEM145, TMEM150C, TMEM158, TMEM160, TMEM164, TMEM167A, TMEM168, TMEM170A, TMEM170B, TMEM171, TMEM176A, TMEM176B,
TMEM183A, TMEM183BP, TMEM184A, TMEM184B, TMEM184C, TMEM185B, TMEM186, TMEM190, TMEM192, TMEM196, TMEM203, TMEM205, TMEM209, TMEM215, TMEM216, TMEM217, TMEM219, TMEM220, TMEM231, TMEM232, TMEM234, TMEM240, TMEM243, TMEM245, TMEM25,
TMEM258, TMEM260, TMEM266, TMEM267, TMEM272, TMEM33, TMEM38B, TMEM41A, TMEM43, TMEM44, TMEM45A, TMEM45B, TMEM50A, TMEM50B, TMEM52, TMEM53, TMEM59, TMEM60, TMEM61, TMEM67, TMEM79, TMEM82, TMEM86A, TMEM87A, TMEM87B,
TMEM9, TMEM98, TMEM9B, TMF1, TMIE, TMLHE, TMOD2, TMPPE, TMSB10, TMSB15A, TMSB15B, TMSB4X, TMT1B, TMTC2, TMTC3, TMX1, TMX2, TMX2-CTNND1, TNC, TNFAIP1, TNFAIP3, TNFAIP8, TNFRSF10A, TNFRSF10A-DT, TNFRSF11B,
TNFRSF18, TNFRSF6B, TNFSF12, TNFSF12-TNFSF13, TNFSF15, TNKS, TNKS2, TNPO3, TNR, TNRC6B, TOB2P1, TOGARAM1, TOLLIP, TOM1L2, TOMM22, TOMM40L, TOMM70, TOP2B, TOP6BL, TOPBP1, TOX4, TP53, TP53BP2, TP53TG1, TPCN2,
TPD52, TPI1, TPI1P2, TPK1, TPM2, TPMT, TPPP, TPR, TPST1, TPT1, TPTE2P1, TRABD2A, TRAF2, TRAF3IP2-AS1, TRAM1L1, TRAPPC10, TRAPPC11, TRAPPC13, TRAPPC2B, TRAPPC4, TRAPPC6A, TRAPPC8, TRAPPC9, TRHDE, TRIAP1,
TRIB3, TRIM11, TRIM14, TRIM17, TRIM2, TRIM21, TRIM23, TRIM25, TRIM3, TRIM32, TRIM38, TRIM44, TRIM47, TRIM52, TRIM54, TRIM58, TRIM59, TRIM6-TRIM34, TRIM61, TRIM62, TRIM67, TRIOBP, TRIP11, TRIP12, TRIP13,
TRIR, TRIT1, TRMO, TRMT10B, TRMT112, TRMT13, TRMT2B, TRMT5, TRMT6, TRMU, TRNAU1AP, TROAP, TRPA1, TRPC1, TRPC4, TRPC5, TRPC7, TRPM3, TRUB1, TRUB2, TSC2, TSEN2, TSEN34, TSG101, TSGA10,
TSHR, TSHZ2, TSNAX, TSNAX-DISC1, TSPAN14, TSPAN15, TSPAN19, TSPAN2, TSPAN33, TSPAN6, TSPAN9, TSPYL3, TSTD2, TTBK2, TTC12, TTC13, TTC14, TTC19, TTC21B, TTC23L, TTC27, TTC28, TTC28-AS1, TTC29, TTC3,
TTC36, TTC38, TTC39A, TTC41P, TTC7A, TTC7B, TTC8, TTF1, TTF2, TTI2, TTK, TTLL1, TTLL11, TTLL3, TTLL4, TTLL5, TTLL6, TTLL7, TTPA, TUBA1B, TUBA4A, TUBA8, TUBB3, TUBB4A, TUBB6,
TUBBP5, TUBD1, TUBE1, TUBG1, TUBGCP3, TUBGCP4, TUBGCP5, TUT4, TUT7, TVP23B, TWF1, TWF2, TWIST2, TWSG1, TXLNG, TXN, TXN2, TXNDC16, TXNDC17, TXNDC5, TXNIP, TXNRD2, TXNRD3, TYK2, TYMSOS,
TYSND1, TYW2, TYW3, TYW5, U2SURP, UACA, UAP1, UBA6, UBAC1, UBAC2, UBAC2-AS1, UBALD1, UBALD2, UBAP1, UBASH3B, UBB, UBE2C, UBE2D1, UBE2D3, UBE2E2, UBE2J1, UBE2J2, UBE2M, UBE2N, UBE2Q2P1,
UBE2QL1, UBE2R2, UBE2W, UBE4A, UBL4A, UBL5, UBL7, UBLCP1, UBN2, UBR2, UBR4, UBR7, UBXN2A, UBXN2B, UCHL3, UCHL5, UCK1, UCKL1, UCP1, UEVLD, UFD1, UFL1, UFM1, UFSP1, UFSP2,
UGCG, UGDH, UGGT1, UGGT2, UGT3A2, UIMC1, ULBP1, ULBP2, ULK2, ULK4, UNC13A, UNC13B, UNC50, UNC5C, UNC79, UNC80, UPB1, UPF2, UPF3A, UPF3B, UPK3B, UQCR10, UQCRC1, UQCRC2, UQCRH,
UQCRQ, URB1, URB1-DT, URB2, UROS, USF3, USO1, USP1, USP10, USP15, USP31, USP36, USP37, USP4, USP46, USP48, USP49, USP53, USP8, USPL1, UTF1, UTP11, UTP14A, UTP15, UTP18,
UTP20, UTP25, UTP3, UTP4, UTP6, UVSSA, VAMP1, VAMP2, VAMP3, VAMP4, VAMP7, VAPA, VAV2, VCF1, VCF2, VDAC1, VDAC2, VDAC3, VDR, VEGFA, VEGFC, VEZF1, VEZT, VGLL3, VIL1,
VIM, VIPR2, VIRMA, VKORC1, VKORC1L1, VMA12, VMA21, VMO1, VPS13B, VPS13D, VPS16, VPS18, VPS26A, VPS26B, VPS26C, VPS33A, VPS33B, VPS35, VPS35L, VPS37A, VPS37B, VPS37C, VPS41, VPS45, VPS4A,
VPS4B, VPS50, VPS53, VPS54, VPS9D1, VRK1, VRK2, VSIG10, VSTM5, VSX1, VTI1A, VTI1B, VTRNA1-1, VTRNA1-3, VWA2, VWA5A, VWA8, VWDE, WAPL, WARS2, WASH2P, WASHC2A, WASHC2C, WASHC3, WASHC5,
WBP1, WBP1L, WBP4, WDFY2, WDFY3, WDFY3-AS2, WDPCP, WDR11, WDR17, WDR19, WDR20, WDR27, WDR3, WDR35, WDR4, WDR41, WDR43, WDR45, WDR45B, WDR47, WDR48, WDR53, WDR55, WDR59, WDR5B,
WDR6, WDR7, WDR70, WDR72, WDR75, WDR77, WDR89, WDR91, WDR93, WDR97, WDSUB1, WFIKKN1, WHAMM, WHAMMP3, WHRN, WIF1, WIPF1, WIPF3, WIPI1, WIPI2, WNK3, WNT3, WNT4, WNT7A, WRNIP1,
WSB2, WSCD1, WTIP, WWC1, WWC3, WWOX, WWP1, XAB2, XBP1, XK, XKR4, XKR7, XKR8, XKR9, XKRX, XPNPEP1, XPO4, XPO5, XPO6, XPOT, XRCC3, XRCC4, XRCC6, XRN1, XRN2,
XYLT1, YAE1, YAF2, YAP1, YBEY, YBX2, YBX3P1, YEATS4, YES1, YIF1B, YIPF1, YIPF4, YIPF6, YJU2, YJU2B, YPEL1, YPEL2, YRDC, YTHDC1, YTHDC2, YTHDF3, YWHAH, YWHAH-AS1, YY1AP1, ZBBX,
ZBED10P, ZBTB16, ZBTB17, ZBTB2, ZBTB20, ZBTB21, ZBTB24, ZBTB25, ZBTB26, ZBTB35, ZBTB4, ZBTB40, ZBTB43, ZBTB44, ZBTB47, ZBTB5, ZBTB6, ZBTB7B, ZBTB8B, ZC2HC1A, ZC3H10, ZC3H13, ZC3H15, ZC3H6, ZC3HAV1L,
ZC3HC1, ZCCHC10, ZCCHC17, ZCCHC24, ZCCHC7, ZCCHC9, ZCRB1, ZDBF2, ZDHHC13, ZDHHC16, ZDHHC17, ZDHHC18, ZDHHC2, ZDHHC20, ZDHHC21, ZDHHC22, ZDHHC23, ZDHHC24, ZDHHC3, ZDHHC6, ZDHHC7, ZDHHC8BP, ZER1, ZFAND1, ZFAND2B,
ZFAND3, ZFAND4, ZFAND6, ZFAT, ZFC3H1, ZFP1, ZFP2, ZFP28, ZFP3, ZFP30, ZFP37, ZFP62, ZFP64, ZFP69, ZFP69B, ZFP82, ZFP90, ZFR, ZFR2, ZFTRAF1, ZFYVE21, ZFYVE27, ZFYVE9, ZGRF1, ZHX1-C8orf76,
ZHX2, ZIC3, ZKSCAN4, ZMAT1, ZMAT3, ZMAT5, ZMPSTE24, ZMYM1, ZMYM5, ZMYND11, ZMYND15, ZMYND19, ZMYND8, ZNF10, ZNF106, ZNF107, ZNF112, ZNF133, ZNF136, ZNF14, ZNF140, ZNF141, ZNF143, ZNF165, ZNF169,
ZNF18, ZNF181, ZNF184, ZNF189, ZNF197, ZNF211, ZNF212, ZNF213, ZNF214, ZNF215, ZNF22-AS1, ZNF223, ZNF226, ZNF23, ZNF230, ZNF232, ZNF234, ZNF239, ZNF25, ZNF252P, ZNF26, ZNF260, ZNF263, ZNF266, ZNF271P,
ZNF274, ZNF28, ZNF283, ZNF284, ZNF285, ZNF286B, ZNF287, ZNF300, ZNF302, ZNF318, ZNF32, ZNF322, ZNF326, ZNF331, ZNF333, ZNF337, ZNF33A, ZNF343, ZNF345, ZNF346, ZNF35, ZNF350, ZNF354A, ZNF354C, ZNF365,
ZNF37A, ZNF382, ZNF385B, ZNF391, ZNF396, ZNF397, ZNF398, ZNF408, ZNF41, ZNF410, ZNF420, ZNF425, ZNF426, ZNF429, ZNF431, ZNF432, ZNF433, ZNF436, ZNF438, ZNF44, ZNF440, ZNF441, ZNF442, ZNF445, ZNF446,
ZNF45, ZNF451, ZNF454, ZNF461, ZNF467, ZNF470, ZNF471, ZNF473CR, ZNF48, ZNF484, ZNF485, ZNF487, ZNF488, ZNF490, ZNF491, ZNF501, ZNF503, ZNF503-AS2, ZNF506, ZNF510, ZNF511, ZNF512, ZNF512B, ZNF513, ZNF525,
ZNF527, ZNF528, ZNF529, ZNF546, ZNF547, ZNF548, ZNF554, ZNF555, ZNF557, ZNF559-ZNF177, ZNF561, ZNF563, ZNF565, ZNF566, ZNF568, ZNF571, ZNF573, ZNF576, ZNF577, ZNF579, ZNF582, ZNF584, ZNF585A, ZNF585B, ZNF594,
ZNF597, ZNF598, ZNF600, ZNF611, ZNF613, ZNF615, ZNF618, ZNF620, ZNF621, ZNF622, ZNF623, ZNF630, ZNF639, ZNF641, ZNF646, ZNF664, ZNF664-RFLNA, ZNF667, ZNF668, ZNF669, ZNF670, ZNF670-ZNF695, ZNF671, ZNF672, ZNF675,
ZNF677, ZNF680, ZNF682, ZNF684, ZNF689, ZNF70, ZNF700, ZNF706, ZNF708, ZNF710, ZNF711, ZNF717, ZNF721, ZNF726, ZNF74, ZNF749, ZNF75A, ZNF75D, ZNF76, ZNF761, ZNF765, ZNF766, ZNF767P, ZNF777, ZNF778,
ZNF781, ZNF782, ZNF783, ZNF784, ZNF785, ZNF786, ZNF787, ZNF788P, ZNF79, ZNF790, ZNF791, ZNF793, ZNF800, ZNF804A, ZNF804B, ZNF808, ZNF815P, ZNF816, ZNF816-ZNF321P, ZNF823, ZNF829, ZNF83, ZNF830, ZNF833P, ZNF835,
ZNF837, ZNF845, ZNF846, ZNF853, ZNF862, ZNF875, ZNF880, ZNF883, ZNHIT1, ZNRF1, ZNRF2, ZNRF3, ZRANB2, ZRANB3, ZRSR2, ZSCAN1, ZSCAN21, ZSCAN25, ZSCAN29, ZSCAN30, ZSWIM2, ZSWIM4, ZSWIM5, ZSWIM6, ZWINT,
ZYG11B

Gene set: H3K4me2_H9
